Organism: Xenopus laevis
Source: Gene Ontology annotations
Aspect: molecular function
Evidence codes: IEA electronic annotation; ISS sequence or structural similarity

Genes annotated directly (1):
- pcf11.S (PCF11, cleavage and polyadenylation factor subunit S homeolog): enables, IEA

Genes annotated directly: enables, ISS (6):
- gtf2b.L (general transcription factor 2B L homeolog)
- paf1.L
- rtraf.L (RNA transcription, translation and transport factor L homeolog)
- smyd2.L (SET and MYND domain containing 2 L homeolog)
- smyd2.S (SET and MYND domain containing 2 S homeolog)
- znf326.S (zinc finger protein 326 S homeolog)

Further genes annotated to more specific terms (6):
pcif1.L rprd1b.L rprd2.S rprd2.L rprd1b.S pcif1.S

GO term: RNA polymerase II complex binding
Binding to an RNA polymerase II core enzyme, a multisubunit eukaryotic nuclear RNA polymerase typically composed of twelve subunits.
Identifier: GO:0000993
Synonyms: RNA polymerase II core binding; RNAP II core binding
Parent terms: is a RNA polymerase core enzyme binding
Child terms with annotated genes: RNA polymerase II C-terminal domain binding (6)
